premature septum assembly
Schizosaccharomyces pombe, PomBase single-locus phenotype annotations

A cellular process phenotype observed in the vegetative growth phase of the life cycle in which septum assembly begins earlier than normal, e.g. before metaphase is complete.

Identifier: FYPO:0003250
Synonyms: advanced septum assembly; premature division septum assembly; premature division septum formation involved in mitotic cytokinesis; premature septum assembly during vegetative growth
Parent terms: is a abnormal septum assembly
Child terms with annotated genes: cut (154); inviable after spore germination, single or double cell division, arrest with cut (4); abolished attachment of spindle microtubules to kinetochore during meiosis I (1); premature septum assembly during mitotic interphase (1)

Genes whose perturbation gives this phenotype (2):
- cut9 (anaphase-promoting complex TPR lobe subcomplex subunit Cut9/Apc6): cut9-665 (amino_acid_mutation, Not assayed or wild type, microscopy) PMID:7798319
- shk1 (PAK-like kinase Shk1): orb2-34 (unknown, Not assayed or wild type, microscopy) PMID:37039135

Further genes annotated to more specific terms (154):
alp1 alp13 alp14 alp21 alp4 alp6 alp7 ark1 ase1 bir1 bqt4 bub1 byr4 cbf11 cbf12 cdc10 cdc18 cdc2 cdc20 cdc22 cdc25 cdc31 cdc48 cdc6 cds1
cdt1 cdt2 chk1 cid12 cnd2 crb2 ctr4 cut1 cut11 cut12 cut14 cut15 cut2 cut20 cut23 cut3 cut4 cut6 cut7 cut8 cwf15 dam1 ddb1 dfp1 did4
dim1 drc1 efr3 ers1 eso1 fas2 gtb1 hcn1 hpz1 hrp1 hsk1 hus1 hus5 int6 kap113 lem2 liz1 mad2 mcl1 mcm4 mde4 mep33 mga2 mik1 mis4
mph1 mrc1 msd1 nbl1 nbs1 nda3 nrm1 nse1 nse2 nse3 nse5 nse6 nuc2 nuf2 nup132 nup40 nup61 nur1 orc1 orc2 orc4 orc5 pab1 par1 pch1
pcn1 pds5 pfs2 pic1 pka1 pkl1 plb1 plo1 pmt3 pof3 pol1 ppc89 prp16 prp2 psf2 psm3 ptp4 rad1 rad17 rad21 rad24 rad26 rad3 rad31 rad4
rad50 rad60 rad9 rfc2 rfc3 rna14 rpa2 rqh1 skp1 sld3 smc5 smc6 spc34 spp1 spp2 ssb1 ssb3 swi1 tel2 top2 top3 ubc11 ubc4 ubr1 ump1
utp16 vps24 wdr70 zfs1
